# ruffle

Organism: Drosophila melanogaster
Source: FlyBase phenotype annotations (phenotypic class, or the anatomical structure affected)

Genes whose perturbation gives this phenotype (1):
- Dora (Dorado): Dora<A> (increased number, somatic clone) PMID:35940847
